# lipid-linked peptidoglycan transporter activity

Organism: Escherichia coli K-12
Source: Gene Ontology annotations
Aspect: molecular function
Evidence codes: IBA biological aspect of ancestor; IDA direct assay; IEA electronic annotation; IMP mutant phenotype

Enables the directed movement of lipid-linked peptidoglycans into, out of or within a cell, or between cells.

Genes annotated directly (3):
- ftsW (peptidoglycan glycosyltransferase FtsW): enables, IDA PMID:21386816; IBA
- mrdB (peptidoglycan glycosyltransferase MrdB): enables, IBA
- murJ (lipid II flippase MurJ): enables, IMP PMID:18832143; IDA PMID:25013077; IBA; IEA

Identifier: GO:0015648
Synonyms: lipid-linked murein transporter activity
Parent terms: is a peptidoglycan transmembrane transporter activity
